iModulon: AA_transport iModulon
Species: Bradyrhizobium diazoefficiens USDA 110
Database: iModulonDB, dataset modulome
Regulator: AA_transport
Function: Branched amino acid transportation
Category: Amino acid
Method: independent component analysis of an RNA expression compendium
Expression variance explained: 0.11%

Member genes:
- bll7277
- blr0019
- bll8255
- bsr8263
- blr0028
- blr2926
- blr7714
- blr8190
- blr4568
- bsr2991
- blr4566
- bll2920
- blr2924
- blr2925
- blr2921
- blr2923
- blr0815
- blr2922
- blr4567
- blr6784
- bsl1333
- blr0002
- blr0151
- blr0152
